# congenital nystagmus

Organism: Homo sapiens
Source: Rat Genome Database disease ontology annotations
Evidence codes: EXP inferred from experiment; IAGP association of genotype and phenotype; ISS sequence or structural similarity

A pathologic nystagmus, present at birth, characterized by involuntary, rhythmic eye movements; oscillations are usually horizontal in direction.

Genes annotated directly (25):
- AFG3L2 (AFG3 like matrix AAA peptidase subunit 2): IAGP from ClinVar PMID:25741868
- AHR (aryl hydrocarbon receptor): EXP from CTD PMID:23301081; ISS from MouseDO
- ATF6 (activating transcription factor 6): EXP from CTD PMID:26029869
- CACNA1A (calcium voltage-gated channel subunit alpha1 A): IAGP from ClinVar PMID:10024348
- CEP290 (centrosomal protein 290): IAGP from ClinVar PMID:16682970
- DCT (dopachrome tautomerase): IAGP from ClinVar PMID:25741868
- DIAPH1 (diaphanous related formin 1): IAGP from ClinVar PMID:28492532
- FMO3 (flavin containing dimethylaniline monoxygenase 3): IAGP from ClinVar PMID:35853340
- LAMA2 (laminin subunit alpha 2): IAGP from ClinVar PMID:25741868
- MBD5 (methyl-CpG binding domain protein 5): IAGP from ClinVar
- MYO7A (myosin VIIA): IAGP PMID:21901789
- OCA2 (OCA2 melanosomal transmembrane protein): IAGP from ClinVar PMID:23010199
- OPA1 (OPA1 mitochondrial dynamin like GTPase): IAGP from ClinVar PMID:17722006
- PAX6 (paired box 6): IAGP PMID:15629294
- PPP2R5C (protein phosphatase 2 regulatory subunit B'gamma): IAGP from ClinVar PMID:25741868
- PROC (protein C, inactivator of coagulation factors Va and VIIIa): IAGP from ClinVar PMID:24796542
- ROBO1 (roundabout guidance receptor 1): IAGP from ClinVar PMID:25741868
- RPE65 (retinoid isomerohydrolase RPE65): EXP from CTD PMID:32971638
- RTN4IP1 (reticulon 4 interacting protein 1): IAGP from ClinVar PMID:25741868
- SLC38A8 (solute carrier family 38 member 8): IAGP from ClinVar PMID:25741868
- SLC6A6 (solute carrier family 6 member 6): IAGP from ClinVar PMID:25741868
- SMARCB1 (SWI/SNF related BAF chromatin remodeling complex subunit B1): IAGP from ClinVar PMID:23906836
- TULP1 (TUB like protein 1): IAGP from ClinVar PMID:25741868
- TYR (tyrosinase): IAGP from ClinVar PMID:10987646; IAGP from ClinVar PMID:1429711; IAGP from ClinVar PMID:16907708
- UNC80 (unc-80 subunit of NALCN channel complex): IAGP from ClinVar PMID:28492532

Further genes annotated to more specific terms (18):
ATOH7, BCKDK, CPSF3, EFL1, FGF14, FRMD7, GFAP, GPR143, HPS1, KIDINS220, LRBA, NRL, OPA3, SIX6, SLC45A2, TICAM1, TTN, TYRP1

Identifier: DOID:9649
Synonyms: infantile nystagmus
Parent terms: is a physical disorder; is a Infant, Newborn, Diseases; is a pathologic nystagmus
Child terms with annotated genes: spinocerebellar ataxia 27A (1); congenital nystagmus 1 (1); congenital nystagmus 6 (1); autosomal recessive congenital nystagmus (1); Foveal Hypoplasia (16); Nystagmus 5, Infantile Periodic Alternating (1); Isolated Microphthalmia with Cataract 2 (1); neurodevelopmental disorder with microcephaly, hypotonia, nystagmus, and seizures (1); SPASTIC PARAPLEGIA, INTELLECTUAL DISABILITY, NYSTAGMUS, AND OBESITY (3)
